# GW810083X

Organism: Homo sapiens
Source: Probes & Drugs

Targets (6):
- ACVR1B (activin A receptor type 1B): inhibitor; biochemical pActivity 6.1
- CDC42 (cell division cycle 42): inhibitor; biochemical pActivity 5.73
- CSNK1A1 (casein kinase 1 alpha 1): inhibitor; biochemical pActivity 5.62
- CSNK1D (casein kinase 1 delta): inhibitor; biochemical pActivity 5.71
- NQO2 (N-ribosyldihydronicotinamide:quinone dehydrogenase 2): inhibitor; biochemical pActivity 5.92
- TGFBR1 (transforming growth factor beta receptor 1): inhibitor; biochemical pActivity 6.7
